# oxaloacetate decarboxylase activity

Organism: Pseudomonas aeruginosa PAO1
Source: Gene Ontology annotations
Aspect: molecular function
Evidence codes: IEA electronic annotation

Catalysis of the reaction: H+ + oxaloacetate = CO2 + pyruvate.

Genes annotated directly: enables, IEA (4):
PA1772, PA3471, PA4872, PA5435

Identifier: GO:0008948
Synonyms: oxalacetic acid decarboxylase activity; oxaloacetate carboxy-lyase (pyruvate-forming)
Parent terms: is a carboxy-lyase activity
